nuclear migration along microfilament
Caenorhabditis elegans, Gene Ontology annotations

The directed movement of the nucleus along microfilaments within the cell, mediated by motor proteins.

Identifier: GO:0031022
Synonyms: nuclear migration, microfilament-mediated
Parent terms: is a nuclear migration; is a actin filament-based movement; is a actin filament-based transport
Aspect: biological process
Evidence codes: IMP mutant phenotype

Genes annotated directly (2):
- nud-2 (Protein nud-2): involved in, IMP PMID:20005871
- lis-1 (Lissencephaly-1 homolog): involved in, IMP PMID:20005871

Complexes and other annotated entities (1):
- lis-1-nud-2 microtubule-associated dynein motor complex: involved in, IMP PMID:20005871
